Organism: Homo sapiens
Source: Enrichr library BioPlex 2017
Set type: proteins that physically interact with the named protein or belong to its complex
Resource: http://bioplex.hms.harvard.edu/

Genes (16):
- CPEB1 (cytoplasmic polyadenylation element binding protein 1)
- CSPP1 (centrosome and spindle pole associated protein 1)
- CTU1 (cytosolic thiouridylase subunit 1)
- H2AX (H2A.X variant histone)
- INA (internexin neuronal intermediate filament protein alpha)
- KBTBD8 (kelch repeat and BTB domain containing 8)
- NEFM (neurofilament medium chain)
- NUDCD3 (NudC domain containing 3)
- QRICH1 (glutamine rich 1)
- SAMD4A (sterile alpha motif domain containing 4A)
- SYNC (syncoilin, intermediate filament protein)
- VCPIP1 (valosin containing protein interacting protein 1)
- VIM (vimentin)
- WDR76 (WD repeat domain 76)
- ZC3H13 (zinc finger CCCH-type containing 13)
- ZMYM3 (zinc finger MYM-type containing 3)

Gene list: GAN
